# 10-nitro-oleic acid

Organism: Homo sapiens
Source: Harmonizome dataset CTD Gene-Chemical Interactions
Set type: chemical
Association: gene-chemical associations by manual literature curation
Measurement: association by literature curation

Genes (7):
- AKT1 (AKT serine/threonine kinase 1)
- HMOX1 (heme oxygenase 1)
- MAPK1 (mitogen-activated protein kinase 1)
- MAPK3 (mitogen-activated protein kinase 3)
- MMP7 (matrix metallopeptidase 7)
- MMP9 (matrix metallopeptidase 9)
- PTGR1 (prostaglandin reductase 1)

Link: http://ctdbase.org/detail.go?type=chem&acc=C521487
